Organism: Homo sapiens
Source: Harmonizome dataset GO Biological Process Annotations 2023
Set type: biological process
Association: gene-biological process associations from curated gene annotations
Measurement: association by literature curation

Genes (8):
- HINT1 (histidine triad nucleotide binding protein 1)
- SENP1 (SUMO specific peptidase 1)
- SENP3 (SUMO specific peptidase 3)
- SENP5 (SUMO specific peptidase 5)
- SENP6 (SUMO specific peptidase 6)
- SENP7 (SUMO specific peptidase 7)
- SUMO1 (small ubiquitin like modifier 1)
- USPL1 (ubiquitin specific peptidase like 1)

Set: protein desumoylation
The process in which a SUMO protein (small ubiquitin-related modifier) is cleaved from its target protein. (Gene Ontology, GO_0016926)
Link: http://amigo.geneontology.org/amigo/term/GO_0016926
